Compound: DIHYDROSPHINGOSINE
Species: Homo sapiens
Database: DGIdb

Targets (6):
- CYP2D6 (cytochrome P450 family 2 subfamily D member 6 (gene/pseudogene)): DTC
- IDH1 (isocitrate dehydrogenase (NADP(+)) 1): DTC
- IL6 (interleukin 6): NCI
- TRPM3 (transient receptor potential cation channel subfamily M member 3): activator; GuideToPharmacology
- UBE2N (ubiquitin conjugating enzyme E2 N): DTC
- USP1 (ubiquitin specific peptidase 1): DTC
